AKIRIN2 (Homo sapiens): relations recorded in curated interaction databases

AKIRIN2 interacts with ACTA2 (BioGRID) [PMID 33961781]; AKIRIN1 (IntAct/BioGRID) [PMID 28514442, 33961781, 34711951]; ALDH18A1 (BioGRID) [PMID 34711951]; ARHGEF18 (BioGRID) [PMID 33961781]; BUD31 (IntAct/BioGRID) [PMID 28514442]; CCDC85B (IntAct/BioGRID/HPRD) [PMID 16189514]; CSNK1A1 (BioGRID) [PMID 34711951]; DHX16 (BioGRID) [PMID 33961781]; ELAVL1 (BioGRID) [PMID 19322201]; FAM83H (BioGRID) [PMID 34711951]; FBXO7 (BioGRID) [PMID 27503909]; HNF4A (BIND) [PMID 14988562]; HNRNPF (IntAct/BioGRID) [PMID 32296183]; HSD17B14 (IntAct/BioGRID) [PMID 32296183]; IPO9 (IntAct/BioGRID) [PMID 28514442, 33961781, 34711951]; KPNA3 (BioGRID) [PMID 34711951]; KPNA4 (BioGRID) [PMID 33961781]; LNX1 (IntAct/BioGRID/HPRD) [PMID 16189514]; MESD (IntAct/BioGRID) [PMID 32296183]; MYOZ3 (IntAct/BioGRID) [PMID 32296183]; NR1H3 (BioGRID) [PMID 33961781]; NTAQ1 (IntAct/BioGRID) [PMID 32296183]; ONECUT1 (BIND) [PMID 14988562]; PPID (IntAct/BioGRID) [PMID 28514442, 33961781]; PSMA1 (BioGRID) [PMID 34711951].
AKIRIN2 interacts with PSMA2 (BioGRID) [PMID 33961781, 34711951]; PSMA3 (BioGRID) [PMID 34711951]; PSMA4 (BioGRID) [PMID 34711951]; PSMA5 (BioGRID) [PMID 33961781, 34711951]; PSMA6 (BioGRID) [PMID 34711951]; PSMA7 (BioGRID) [PMID 34711951]; PSMB1 (BioGRID) [PMID 34711951]; PSMB2 (IntAct/BioGRID) [PMID 28514442, 33961781, 34711951]; PSMB3 (IntAct/BioGRID) [PMID 28514442, 33961781, 34711951]; PSMB4 (BioGRID) [PMID 34711951]; PSMB5 (BioGRID) [PMID 34711951]; PSMB6 (BioGRID) [PMID 34711951]; PSMB7 (BioGRID) [PMID 34711951]; PSMB9 (BioGRID) [PMID 33961781]; PSMC1 (BioGRID) [PMID 34711951]; PSMC2 (BioGRID) [PMID 34711951]; PSMC3 (BioGRID) [PMID 34711951]; PSMC4 (BioGRID) [PMID 34711951, 35271311]; PSMC5 (BioGRID) [PMID 34711951]; PSMC6 (BioGRID) [PMID 34711951]; PSMD1 (BioGRID) [PMID 34711951]; PSMD11 (BioGRID) [PMID 34711951]; PSMD12 (BioGRID) [PMID 34711951]; PSMD13 (BioGRID) [PMID 34711951]; PSMD2 (BioGRID) [PMID 34711951].
AKIRIN2 interacts with PSMD3 (BioGRID) [PMID 34711951]; PSMD4 (BioGRID) [PMID 34711951]; PSMD6 (BioGRID) [PMID 34711951]; PSMD7 (BioGRID) [PMID 34711951]; PSME1 (BioGRID) [PMID 34711951]; PSME3 (BioGRID) [PMID 34711951]; RAN (IntAct/BioGRID) [PMID 28514442, 33961781, 34711951, 35271311]; RGPD3 (IntAct/BioGRID) [PMID 28514442, 33961781]; RGPD5 (IntAct/BioGRID) [PMID 28514442, 33961781]; RGPD6 (IntAct/BioGRID) [PMID 28514442, 33961781]; RGPD8 (IntAct/BioGRID) [PMID 28514442, 33961781]; RIGI (BioGRID) [PMID 32513696]; RNF123 (IntAct/BioGRID) [PMID 28514442, 33961781]; RNF149 (BioGRID) [PMID 33961781]; RNF181 (BioGRID) [PMID 33961781]; S100A2 (BioGRID) [PMID 33961781]; SEC13 (BioGRID) [PMID 34711951]; SEC16A (BioGRID) [PMID 34711951]; SIRT1 (BioGRID) [PMID 23382074]; SORBS3 (IntAct/BioGRID) [PMID 32296183]; SPG21 (IntAct/BioGRID) [PMID 16189514, 28514442, 31515488, 32296183, 33961781]; SYNCRIP (HPRD) [PMID 16189514]; TNIP2 (BioGRID) [PMID 27609421]; TOMM34 (IntAct/BioGRID) [PMID 28514442, 33961781]; UBAC1 (IntAct/BioGRID) [PMID 28514442, 33961781].
AKIRIN2 interacts with ZBTB2 (BioGRID) [PMID 34711951].